# set1

Organism: Homo sapiens
Source: Harmonizome dataset GeneRIF Biological Term Annotations
Set type: biological term
Association: gene-biological term associations from literature-supported statements describing functions of genes
Measurement: association by literature curation

Genes (8):
WDR82, KMT2D, TP53, KMT2A, CXXC1, EP300, SETD1A, HCFC1
